Organism: Caenorhabditis elegans
Source: WormEnrichr library GO Biological Process 2018
Set type: genes annotated to a Gene Ontology biological process

Genes (11):
bre-1, C05C8.7, C36A4.4, ger-1, gmd-2, gna-1, gna-2, ogt-1, pgm-3, T03F6.3, ZK632.4

Gene set: nucleotide-sugar biosynthetic process (GO:0009226)
